Relations of Homo sapiens ADAR in curated interaction databases, through Pathway Commons

ADAR interacts with AATF (BioGRID) [PMID 31363146]; ACE2 (BioGRID) [PMID 36057605]; ACIN1 (BioGRID) [PMID 32433965]; ADARB1 (BioGRID) [PMID 32433965]; AGO2 (IntAct) [PMID 23622242]; AIFM1 (BioGRID) [PMID 32433965]; AIM2 (IntAct/BioGRID) [PMID 25665578]; AIMP2 (BioGRID) [PMID 35546148]; ANLN (BioGRID) [PMID 31586073]; APEX1 (BioGRID) [PMID 28986522]; AQP3 (BioGRID) [PMID 33961781]; AR (BioGRID) [PMID 35785414]; ARHGAP24 (BioGRID) [PMID 36168627]; ARHGEF10L (BioGRID) [PMID 32203420]; ATF1 (BioGRID) [PMID 29884807, 35271311]; BAP1 (BioGRID) [PMID 35446349]; BIRC3 (BioGRID) [PMID 30948266]; BMI1 (IntAct/BioGRID) [PMID 24457600, 34316702]; BRD4 (BioGRID) [PMID 31239290, 32416067]; BTF3 (BioGRID) [PMID 33644029]; BTRC (BioGRID) [PMID 27729454, 36252997]; C9orf78 (BioGRID) [PMID 35241646]; CALM2 (IntAct) [PMID 22810585]; CAND1 (IntAct/BioGRID) [PMID 21145461]; CAPRIN1 (IntAct) [PMID 18005740].
ADAR interacts with CAPZB (BioGRID) [PMID 35271311]; CCNF (BioGRID) [PMID 33729478, 36114006]; CDK9 (BioGRID) [PMID 26209609]; CDKL2 (IntAct/BioGRID) [PMID 32707033]; CELF1 (BioGRID) [PMID 29395067]; CFTR (IntAct) [PMID 29924966, 36012204]; CHD3 (BioGRID) [PMID 28977666]; CHD4 (BioGRID) [PMID 28977666]; CHD5 (BioGRID) [PMID 32433965]; CHMP4B (BioGRID) [PMID 31586073]; CHMP4C (BioGRID) [PMID 31586073]; CIT (BioGRID) [PMID 31586073]; CKB (IntAct) [PMID 22810585]; CLK1 (IntAct/BioGRID) [PMID 32707033]; COPB2 (BioGRID) [PMID 35271311]; COX15 (IntAct/BioGRID) [PMID 29128334]; CPSF6 (BioGRID) [PMID 32433965, 35271311]; CRY2 (BioGRID) [PMID 25756610]; CUL3 (IntAct/BioGRID) [PMID 21145461, 26949739]; CUL7 (BioGRID) [PMID 24711643]; DDRGK1 (BioGRID) [PMID 32807901]; DDX17 (BioGRID) [PMID 22939629]; DDX21 (BioGRID) [PMID 35271311]; DDX41 (IntAct) [PMID 25920683]; DEPDC1B (BioGRID) [PMID 32203420].
ADAR interacts with DHX15 (BioGRID) [PMID 32433965]; DHX9 (IntAct/BioGRID) [PMID 22751105, 22810585, 35271311, 35831314]; DICER1 (IntAct) [PMID 23622242]; DOT1L (BioGRID) [PMID 35850772]; DROSHA (BioGRID) [PMID 30652130]; DSP (IntAct) [PMID 22810585]; DVL2 (BioGRID) [PMID 34299191]; EED (BioGRID) [PMID 24457600]; EEF1A1 (BioGRID) [PMID 32433965]; EEF1A2 (BioGRID) [PMID 32433965]; EGFR (BioGRID) [PMID 24797263]; EIF2AK2 (IntAct/BioGRID) [PMID 17079286, 32707033, 35271311]; ELAVL1 (BioGRID) [PMID 19322201, 29395067]; ELAVL4 (BioGRID) [PMID 32433965]; ENO1 (IntAct) [PMID 22810585]; ENO2 (IntAct) [PMID 22810585]; ENO3 (IntAct) [PMID 22810585]; EP300 (BioGRID) [PMID 33742100]; EP400 (BioGRID) [PMID 32433965]; ERG (BioGRID) [PMID 24591637]; ESR2 (BioGRID) [PMID 29509190]; EXOSC4 (IntAct/BioGRID) [PMID 26496610]; EZH2 (BioGRID) [PMID 24457600]; FANCD2 (BioGRID) [PMID 31180492]; FBXO6 (BioGRID) [PMID 22268729].
ADAR interacts with FBXW11 (BioGRID) [PMID 25515538]; FBXW7 (BioGRID) [PMID 33658012]; FMR1 (IntAct/BioGRID) [PMID 26949739]; FOXA1 (BioGRID) [PMID 27926873]; FOXA2 (IntAct/BioGRID) [PMID 25609649]; FOXA3 (IntAct/BioGRID) [PMID 25609649]; FOXB1 (IntAct/BioGRID) [PMID 25609649]; FOXG1 (IntAct/BioGRID) [PMID 25609649]; FOXH1 (IntAct/BioGRID) [PMID 25609649]; FOXI2 (IntAct/BioGRID) [PMID 25609649]; FOXL1 (IntAct/BioGRID) [PMID 25609649]; FOXP3 (IntAct/BioGRID) [PMID 25609649]; FOXS1 (IntAct/BioGRID) [PMID 25609649]; FSCN1 (BioGRID) [PMID 31298480]; FTSJ3 (BioGRID) [PMID 32433965]; FUS (BioGRID) [PMID 29884807, 35271311]; G3BP1 (IntAct/BioGRID) [PMID 18005740, 26777405]; G3BP2 (BioGRID) [PMID 35271311]; GCN1 (BioGRID) [PMID 32433965]; GLDC (BioGRID) [PMID 34244482]; GLYR1 (BioGRID) [PMID 32433965]; GNL2 (BioGRID) [PMID 32433965]; GRHL1 (IntAct) [PMID 35013237]; GRWD1 (BioGRID) [PMID 29991511]; GTF2E2 (BioGRID) [PMID 32433965].
ADAR interacts with GTF3C4 (BioGRID) [PMID 32433965]; H1-1 (IntAct) [PMID 22810585]; H1-6 (IntAct) [PMID 22810585]; H4C1 (BioGRID) [PMID 30804502]; H4C11 (BioGRID) [PMID 30804502]; H4C12 (BioGRID) [PMID 30804502]; H4C13 (BioGRID) [PMID 30804502]; H4C14 (BioGRID) [PMID 30804502]; H4C15 (BioGRID) [PMID 30804502]; H4C16 (BioGRID) [PMID 30804502]; H4C2 (BioGRID) [PMID 30804502]; H4C3 (BioGRID) [PMID 30804502]; H4C4 (BioGRID) [PMID 30804502]; H4C5 (BioGRID) [PMID 30804502]; H4C6 (BioGRID) [PMID 30804502]; H4C8 (BioGRID) [PMID 30804502]; H4C9 (BioGRID) [PMID 30804502]; HCFC1 (BioGRID) [PMID 32433965]; HDAC5 (BioGRID) [PMID 21081666]; HDAC9 (IntAct/BioGRID) [PMID 23752268]; HDLBP (BioGRID/HPRD) [PMID 15723802, 35831314]; HNRNPA1 (IntAct/BioGRID) [PMID 22446626, 22810585, 26496610, 34079125]; HNRNPA2B1 (IntAct) [PMID 22810585]; HNRNPAB (IntAct) [PMID 22810585]; HNRNPC (IntAct) [PMID 22810585].
ADAR interacts with HNRNPD (IntAct) [PMID 22810585]; HNRNPDL (BioGRID) [PMID 32433965]; HNRNPK (IntAct) [PMID 22810585]; HNRNPL (BioGRID) [PMID 32433965, 35271311]; HNRNPM (BioGRID) [PMID 22939629, 32433965]; HNRNPR (IntAct) [PMID 22810585]; HNRNPU (IntAct) [PMID 22810585]; HRNR (IntAct) [PMID 22810585]; HSPA1A (BioGRID) [PMID 32687490]; HSPA1B (BioGRID) [PMID 32687490]; HSPA7 (BioGRID) [PMID 32687490]; HTRA4 (IntAct/BioGRID) [PMID 31470122]; IFI16 (IntAct/BioGRID) [PMID 25665578, 25693804]; IL13RA2 (BioGRID) [PMID 33961781]; ILF2 (IntAct/BioGRID/HPRD) [PMID 16055709, 22810585, 32433965, 33961781]; ILF3 (IntAct/BioGRID/HPRD) [PMID 16055709, 17079286, 22810585, 29395067, 32433965, 33961781 and 1 more]; INTS1 (BioGRID) [PMID 32433965]; JUN (IntAct) [PMID 25609649]; JUP (IntAct) [PMID 22810585]; KIF14 (BioGRID) [PMID 31586073]; KIF20A (BioGRID) [PMID 31586073]; KIF23 (BioGRID) [PMID 31586073]; KNOP1 (BioGRID) [PMID 32433965]; KTN1 (BioGRID) [PMID 32433965]; LGALS9 (BioGRID) [PMID 31995728].
ADAR interacts with LIN28A (IntAct) [PMID 34816099]; LINC00624 (BioGRID) [PMID 36252997]; LY86 (BioGRID) [PMID 33961781]; MAGEA8 (BioGRID) [PMID 33961781]; MALAT1 (BioGRID) [PMID 28973437]; MATR3 (IntAct/BioGRID) [PMID 26496610, 29511296, 29884807]; MAU2 (BioGRID) [PMID 31010829]; MDC1 (BioGRID) [PMID 32433965]; MEN1 (BioGRID) [PMID 35850772]; METTL14 (BioGRID) [PMID 36597993]; MEX3C (BioGRID) [PMID 26471122]; MKI67 (BioGRID) [PMID 32433965]; MMGT1 (IntAct/BioGRID) [PMID 26496610]; MRE11 (BioGRID) [PMID 32433965]; MSH6 (BioGRID) [PMID 32433965]; MYC (IntAct/BioGRID) [PMID 26496610, 29467282, 35013218, 36424410]; MYCN (BioGRID) [PMID 35013218]; MYLK2 (IntAct/BioGRID) [PMID 31980649]; NAA40 (BioGRID) [PMID 33916271]; NCBP1 (IntAct) [PMID 32960270]; NCBP2 (IntAct) [PMID 32960270]; NCBP3 (IntAct) [PMID 32960270]; NCL (BioGRID) [PMID 32433965]; NEFH (IntAct) [PMID 22810585]; NEK7 (BioGRID) [PMID 35831314].
ADAR interacts with NIFK (BioGRID) [PMID 34079125]; NIPBL (BioGRID) [PMID 31010829]; NOL6 (BioGRID) [PMID 32433965]; NPAS1 (BioGRID) [PMID 33961781]; NPM1 (BioGRID) [PMID 32433965]; NR2C2 (BioGRID) [PMID 30463901]; NTRK1 (BioGRID) [PMID 25921289]; NUMA1 (BioGRID) [PMID 32433965]; NUPR1 (BioGRID) [PMID 32780723]; OBSL1 (BioGRID) [PMID 24711643]; PAGE4 (BioGRID) [PMID 32698014]; PAK2 (IntAct/BioGRID) [PMID 32707033]; PARP1 (BioGRID) [PMID 32433965]; PDHA1 (IntAct/BioGRID) [PMID 29128334]; PDS5A (BioGRID) [PMID 31010829]; PHB1 (BioGRID) [PMID 27025967]; PIAS1 (BioGRID) [PMID 34537242]; PIP (IntAct) [PMID 22810585]; PLEKHA4 (BioGRID) [PMID 31091453]; POGZ (BioGRID) [PMID 32433965]; POTEE (BioGRID) [PMID 32433965]; POTEF (BioGRID) [PMID 32433965]; POTEI (BioGRID) [PMID 32433965]; POTEJ (BioGRID) [PMID 32433965]; PRC1 (BioGRID) [PMID 31586073].
ADAR interacts with PRKDC (BioGRID) [PMID 35831314]; PRKRA (BioGRID) [PMID 24020926]; PRMT1 (BioGRID) [PMID 34728620]; PSPC1 (BioGRID) [PMID 35271311]; PTEN (BioGRID) [PMID 31685992]; PTGR2 (BioGRID) [PMID 35831314]; PUF60 (BioGRID) [PMID 32433965]; RACK1 (BioGRID) [PMID 32433965]; RAD21 (BioGRID) [PMID 31010829, 32433965]; RANBP2 (BioGRID) [PMID 32433965]; RARA (BioGRID) [PMID 32433965]; RBM10 (BioGRID) [PMID 32433965]; RBM14 (BioGRID) [PMID 35271311]; RBM39 (BioGRID) [PMID 28302793, 35271311]; RBMX (IntAct/BioGRID) [PMID 22810585, 35831314]; RBPJ (IntAct/BioGRID) [PMID 25609649]; RBX1 (BioGRID) [PMID 30349055]; RECQL4 (BioGRID) [PMID 29229926]; RIN3 (BioGRID) [PMID 32552912]; RMND5A (BioGRID) [PMID 29911972]; RNASE1 (BioGRID) [PMID 33961781]; RNF2 (BioGRID) [PMID 24457600]; RPA1 (BioGRID) [PMID 24332808]; RPA2 (BioGRID) [PMID 24332808]; RPA3 (BioGRID) [PMID 24332808].
ADAR interacts with RPL18A (BioGRID) [PMID 32433965]; RPL21 (BioGRID) [PMID 32433965]; RPL3 (BioGRID) [PMID 32433965]; RPS14 (BioGRID) [PMID 32433965]; RPS16 (BioGRID) [PMID 35271311]; RPS6 (BioGRID) [PMID 34079125]; RUVBL2 (BioGRID) [PMID 32433965]; S100A2 (BioGRID) [PMID 33961781]; SCARNA22 (BioGRID) [PMID 22751105]; SCRIB (IntAct) [PMID 23853584]; SF3B3 (BioGRID) [PMID 32433965]; SFPQ (BioGRID) [PMID 32433965]; SIN3B (BioGRID) [PMID 32433965]; SIRT6 (BioGRID) [PMID 34244565]; SMC1A (BioGRID) [PMID 31010829]; SMC2 (BioGRID) [PMID 26344197]; SMC3 (BioGRID) [PMID 31010829]; SMURF2 (BioGRID) [PMID 35403872]; SNIP1 (BioGRID) [PMID 30404004]; SNRNP70 (BioGRID) [PMID 29802200]; SNRPA (BioGRID) [PMID 35271311]; SNRPA1 (BioGRID) [PMID 32433965]; SNRPB (BioGRID) [PMID 18362360, 35271311]; SNRPC (BioGRID) [PMID 35271311]; SNRPN (BioGRID) [PMID 18362360].
ADAR interacts with SOX2 (BioGRID) [PMID 34732716]; SPRR2A (IntAct) [PMID 22810585]; SPRR2B (IntAct) [PMID 22810585]; SPRR2D (IntAct) [PMID 22810585]; SPRR2E (IntAct) [PMID 22810585]; SPRR2G (IntAct) [PMID 22810585]; SPRTN (BioGRID) [PMID 33567341]; SPTBN1 (BioGRID) [PMID 32433965]; SQSTM1 (BioGRID) [PMID 33545068]; SRP9 (BioGRID) [PMID 35271311]; SRPK2 (IntAct/BioGRID) [PMID 32707033]; SSRP1 (BioGRID) [PMID 35271311]; STAG1 (BioGRID) [PMID 31010829]; STAG2 (BioGRID) [PMID 31010829]; STAU1 (BioGRID) [PMID 23125841, 36232890]; STAU2 (BioGRID) [PMID 24778252]; STIP1 (BioGRID) [PMID 33239621]; STRBP (BioGRID) [PMID 32433965]; SUZ12 (BioGRID) [PMID 24457600]; SWSAP1 (IntAct) [PMID 31665741]; SYNCRIP (IntAct) [PMID 22810585]; TACC3 (IntAct/BioGRID) [PMID 26496610]; TAF1 (BIND) [PMID 12808131]; TARBP2 (IntAct) [PMID 23622242]; TARDBP (IntAct/BioGRID) [PMID 20020773, 32814053].
ADAR interacts with TASOR2 (BioGRID) [PMID 32433965]; TBK1 (BioGRID) [PMID 37506885]; TFIP11 (BioGRID) [PMID 32433965]; TGM2 (BioGRID) [PMID 21988832]; THOC1 (IntAct/BioGRID) [PMID 26496610]; THOC2 (IntAct/BioGRID) [PMID 26496610]; THOC7 (IntAct/BioGRID) [PMID 26496610]; TIPARP (BioGRID) [PMID 35439318]; TMPO (BioGRID) [PMID 32433965]; TOLLIP (BioGRID) [PMID 33545068]; TOP1 (BioGRID) [PMID 35271311]; TOP2A (BioGRID) [PMID 32433965]; TOP2B (BioGRID) [PMID 32433965]; TP53 (BioGRID) [PMID 32807901]; TRIM25 (IntAct) [PMID 22810585, 23853584]; TRIM28 (BioGRID) [PMID 29955894]; TRIM67 (BioGRID) [PMID 36215168]; TRMT1L (BioGRID) [PMID 32433965]; TTC9C (BioGRID) [PMID 35831314]; TUBA1C (IntAct) [PMID 22810585]; TUBAL3 (BioGRID) [PMID 32433965]; TUBB (IntAct) [PMID 22810585]; TUBB2A (IntAct) [PMID 22810585]; TUBB2B (IntAct) [PMID 22810585]; TUBB4B (IntAct) [PMID 22810585].
ADAR interacts with TUBB8 (IntAct) [PMID 22810585]; TUBB8B (IntAct) [PMID 22810585]; UBE2A (BioGRID) [PMID 28031328]; UBE2I (BioGRID) [PMID 16120648]; UBE2L6 (IntAct) [PMID 18604270]; UFL1 (BioGRID) [PMID 32807901]; UPF1 (IntAct/DIP/BioGRID) [PMID 18362360, 35831314]; USP38 (IntAct/BioGRID) [PMID 26186194, 28514442, 33961781]; USP7 (BioGRID) [PMID 36243803]; VIRMA (BioGRID) [PMID 29507755]; WAPL (BioGRID) [PMID 31010829]; WRN (BioGRID) [PMID 32433965]; XPO1 (BioGRID/HPRD) [PMID 11604520, 22833565]; XRCC3 (IntAct/BioGRID) [PMID 26496610]; XRCC5 (BioGRID) [PMID 35831314]; XRCC6 (BioGRID) [PMID 30585729, 35831314]; XRN2 (BioGRID) [PMID 32433965]; YBX1 (IntAct) [PMID 22810585]; ZBTB18 (IntAct) [PMID 35800763]; ZC3H18 (BioGRID) [PMID 29298432]; ZFC3H1 (IntAct/BioGRID) [PMID 26496610]; ZFR (BioGRID) [PMID 32433965]; ZMYM2 (BioGRID) [PMID 32433965]; ZNF318 (BioGRID) [PMID 32433965]; ZNF638 (BioGRID) [PMID 32433965].
ADAR interacts with ZRANB1 (BioGRID) [PMID 35944360].
ADAR is in a complex with DHX9 (CORUM) [PMID 15723802]; HDLBP (CORUM) [PMID 15723802]; PRKDC (CORUM) [PMID 15723802]; XRCC5 (CORUM) [PMID 15723802]; XRCC6 (CORUM) [PMID 15723802].